Relations of Homo sapiens PCNA in MSigDB transcription factor motif sets, through Pathway Commons

PCNA has its expression controlled by E2F1 [PMID 7623816, 8050359, 12782299]; E2F4 [PMID 7623816, 8050359, 12782299]; FOXO4; LEF1; NRF1; PCBP1; RB1 [PMID 34862716]; TFDP1 [PMID 7623816, 8050359, 12782299]; TFDP2 [PMID 7623816, 8050359, 12782299].